microRNA set: sphingosine-1-phosphate receptor activity (GO:0038036)
Species: Mus musculus
Database: miEAA, GO Annotations indirect mature

microRNAs (2):
- mmu-miR-155-5p
- mmu-miR-181a-5p
